Structure: forelimb digit 2 metacarpus pre-cartilage condensation
Species: Mus musculus
Database: Alliance of Genome Resources curated wild-type expression
Identifier: EMAPA:17716
Parent terms: is a metacarpus pre-cartilage condensation; part of forelimb digit 2 mesenchyme
Aspect: anatomical structure

Genes expressed here (2):
- Sox9 (SRY (sex determining region Y)-box 9): (TS21, RNA in situ) PMID:20034107
- Stc1 (stanniocalcin 1): (TS21, RNA in situ) PMID:11691643
